# Flat palate

Organism: Homo sapiens
Source: Human Phenotype Ontology gene annotations

Reduced height of the palate. A flat palate is present with a palatal index angle below 30 degrees, a normal palate with an angle between 30 and 45 degrees, and a steep palate with an angle above 45 degrees.

Genes with this phenotype in their diseases (1):
- PTH1R (parathyroid hormone 1 receptor): metaphyseal chondrodysplasia, Jansen type (OMIM:156400, 6/6)

Identifier: HP:6001411
Parent terms: is a Abnormal palate morphology
